Organism: Gallus gallus
Source: Gene Ontology annotations
Aspect: biological process
Evidence codes: IDA direct assay; IEA electronic annotation; IEP expression pattern; IMP mutant phenotype; ISS sequence or structural similarity; TAS traceable author statement

Genes annotated directly (14):
- GLI3 (GLI family zinc finger 3): involved in, IDA PMID:20155426; IEA
- WNT8A (Wnt family member 8A): involved in, TAS PMID:16575901
- FGF8 (fibroblast growth factor 8): involved in, IDA PMID:9187149
- HS6ST1 (heparan sulfate 6-O-sulfotransferase 1): involved in, IDA PMID:20039926
- CDH2 (cadherin 2): involved in, TAS PMID:19492414
- CDH7 (cadherin 7): involved in, IEP PMID:19492414
- HS6ST2 (heparan sulfate 6-O-sulfotransferase 2): involved in, IDA PMID:20039926
- WNT3A (Wnt family member 3A): involved in, TAS PMID:11290326; TAS PMID:16575901; IEA
- CTNNB1 (catenin beta 1): involved in, IMP PMID:11290326
- PTN (pleiotrophin): involved in, IEP PMID:19526365
- TBX5 (T-box 5): involved in, TAS PMID:15302601
- GREM1 (gremlin 1, DAN family BMP antagonist): involved in, IEA; ISS PMID:9660951
- PDLIM4 (PDZ and LIM domain 4): involved in, IDA PMID:15302601
- WNT2B (Wnt family member 2B): involved in, TAS PMID:16575901

Genes annotated directly: involved in, IEA (14):
A0A8V0ZYL9, CHD7, FERMT2, INTU, LRP4, NOG, NPR2, PRICKLE1, RSPO2, SALL1, SMOC1, TAF10, VPS54, WNT3

Further genes annotated to more specific terms (33):
- PITX2 (paired like homeodomain 2)
- PCSK5 (proprotein convertase subtilisin/kexin type 5)
- BMPR1B (bone morphogenetic protein receptor type 1B)
- ZIC3 (Zic family member 3)
- HDAC1 (histone deacetylase 1)
- PTCH1 (patched 1)
- CACNA1C (calcium voltage-gated channel subunit alpha1 C)
- TBX3 (T-box transcription factor 3)
- ITGA6 (integrin subunit alpha 6)
- SEMA3C (semaphorin 3C)
- WDPCP (WD repeat containing planar cell polarity effector)
- OSR1 (odd-skipped related transciption factor 1)
- CIBAR1 (CBY1 interacting BAR domain containing 1)
- AFF3 (AF4/FMR2 family member 3)
- SHH (sonic hedgehog)
- TGFB2 (transforming growth factor beta 2)
- ECE1 (endothelin converting enzyme 1)
- A0A8V0ZWL3
- BMP4 (bone morphogenetic protein 4)
- RARB (retinoic acid receptor beta)
- SALL4 (spalt like transcription factor 4)
- SALL3 (spalt like transcription factor 3)
- SOX9 (SRY-box 9)
- MAP3K20 (mitogen-activated protein kinase kinase kinase 20)
- HAND2 (heart and neural crest derivatives expressed 2)
- IHH (indian hedgehog)
- MSX1 (msh homeobox 1)
- KDF1 (keratinocyte differentiation factor 1)
- NFIA (nuclear factor I A)
- PLXNA2 (plexin A2)
- TBX2 (T-box transcription factor 2)
- TWIST1 (twist family bHLH transcription factor 1)
- SP8 (Sp8 transcription factor)

GO term: limb development
The process whose specific outcome is the progression of a limb over time, from its formation to the mature structure. A limb is an appendage of an animal used for locomotion or grasping. Examples include legs, arms or some types of fin.
Identifier: GO:0060173
Synonyms: paired limb/fin development
Parent terms: is a appendage development
Child terms with annotated genes: limb morphogenesis (43); nail development (3); deltoid tuberosity development (1); limb epidermis development (1)
